Organism: Homo sapiens
Source: Harmonizome dataset Allen Brain Atlas Adult Human Brain Tissue Gene Expression Profiles
Set type: tissue
Association: gene-tissue associations by differential expression of gene across tissues
Measurement: gene expression by microarray

High expression (1642):
B4GALNT3, C1QL4, PCDHB13, PRB4, TSGA13, CNGB1, IPPK, CHRNA1, CLPS, VWA5B2, CBFA2T2, MYCN, PVT1, P2RX2, GRM2, RECK, ZNF623, GALNT8, SBK2, MYCL, RPTOR, CSRNP2, MISO1, NTF3, WNK4,
SPMIP3, SHISA7, C1QTNF9B, FAM182B, MEAK7, PCDHB9, ZNF71, LINC01565, CELF3, LOC100130100, CIBAR1P2, PCDHB3, REP15, CEBPE, DUSP14, KHSRP, LOC79160, ZC3HAV1L, RIMBP2, MCOLN3, SHISA9, PROX1, KSR1, C1QL2, FBXO34,
TBC1D10A, RCOR1, DSP, NOPCHAP1, SPEG, VCF1, RIN1, ACER2, EFNB3, PTGR1, LMTK3, TMEM244, CYP2E1, MPPED2, DTNB, MOCS3, FAM184B, NBEA, TRHR, MIMS2, ATP9B, RARA, ZNF286A, SEMA5A, KLF12,
NCAM2, CDK10, ADAD2, TRIT1, ZNF682, PLPPR2, NXNL2, OR2T1, BTNL9, PHLPP2, TMEM198, NAF1, CHST9, ZNF469, RAB40AL, TCAF1, VSTM2L, LIMD2, LINC00260, SNAPC3, DOCK3, RAPGEFL1, SH3GL1, FBXO10, CUL5,
KIAA0753, RTL3, SETD3, EPS15L1, THUMPD1, LINC02693, LINC03124, C11orf87, ZNF346, ZNF773, JPH1, CDK5RAP1, EPHA7, FAT4, CAMK1, TBC1D26, ATP8B4, STRN4, NPY1R, SEMA5B, ANXA11, FAM149A, NAPA, GNA14, RAPH1,
PGA3, ISG20L2, LOC441455, KCNK4, ZNF667, THOC3, SPON1, MTR, EIF4E3, CLSPN, POLR1B, ZNF138, LRRC7, BDNF, SAMD3, RIOX1, ICA1L, MARK2, SYDE2, GRP, TBC1D28, MRPS17, TOP1P2, LRRC57, BTBD9,
RAB11FIP2, BTG3, ANKRD19P, LINC00158, SLC27A2, ERICH3, ZNF706, ATXN7L2, TAF7L, TCF20, HNRNPC, TTTY13, DTWD1, SLC16A2, TMEM130, DAPK1, SLC9A5, MIPEP, LOC100294033, TNNT2, TBC1D31, NLGN4X, TRIM49, ANKRD20A5P, PSRC1,
LOC643923, PCDH15, PPFIA2, LOC646870, IQSEC2, TSPYL2, BMP2, AUTS2, GABRQ, SLA, TMT1B, UXS1, PLEKHA2, KLHL5, YWHAH-AS1, GML, IL1RAP, RNF25, GPR85, BAIAP2, LMO2, CENPW, ZNF419, ITGA7, ADRA1A,
FLRT3, ZMYM3, CDH9, PLXNA4, KLF3-AS1, GALNT16, GNAZ, ATP13A3, ANKRD20A8P, RAB40B, LINC01554, NANP, NEUROG2, IGSF10, SLC4A7, CEBPD, UPP2, DPY19L3, RALGPS2, GRIA2, FAM238C, MTMR12, ANKRD20A13P, NMNAT3, TMEM44,
PRB1, CES3, SLC47A1, PCDHB12, CCSAP, RFX3, KLHL2, NCDN, ERLEC1P1, C2CD2L, TMEM150B, ANKRD20A3P, ARID1B, STOX2, CDK5R1, INTS6, ZNF26, ZBTB2, JAK2, DBN1, CNOT12, GPRIN1, IL27RA, SUGP2, PRRC2B,
TAS2R9, GFOD1, KCNJ15, RPRD2, TTC28, ALOX12P2, SGCG, GABRB3, GDI1, SLC68A1, ELK1, OGA, COP1, LOC440084, MTMR1, PSPC1, KLHL20, FOXD4L3, BTBD3, JAG1, ALDH1A2, ZNF510, PCDHB7, ZNF518B, BCL11B,
ZMYND8, KCNA3, TMEM39B, FBXW12, ELMOD1, EP400, RHOT1, EXOC7, PCDHB5, ELAVL1, CHST5, OPRD1, CUZD1, PCNX1, SLC37A3, RGS7BP, PUS7, CACNA1D, MYCBP2, MINPP1, SIPA1L1, PCDH20, CHM, RBBP4P1, MED27,
ZCCHC7, LONRF3, CHD3, LEMD3, CLSTN2, KIRREL3, MRTFB, SLITRK3, DDX10P2, FAM193B, ANKRD20A7P, SEPTIN14, SLC29A4, LRRC37B, RBFOX1, TADA2B, FAM182A, TMEM35A, TMA16, SLC12A8, PHYHIP, COL6A3, CNOT4, NPHP4, GPR22,
ZNF736, ZDHHC22, TRMT6, NUMBL, ZNG1A, ZNF354A, CLPSL1, PLB1, ZNF831, FTCD, PDCD6IPP2, NDUFAF7, LOC100131943, ICE1, ALDH8A1, ERC2-IT1, PUS10, TSPYL5, MEF2D, ADGRL1, PWAR5, LOC730153, PES1, GMIP, E2F3,
POMK, LINGO2, KCNIP2, DUSP5P1, YPEL4, CEMIP2, ZBTB20, CACNA1E, NLGN2, FH, TIFA, LOC652276, TNFSF4, PARP11, ZNF470, CDK20, PRKCI, ZNF583, MANSC1, STK17B, DENND2C, PPP4R4, ING5, BLTP3B, LOC199882,
PRCC, CPO, USP2, ELAPOR1, PEX26, ACVR1C, MAP3K2, FAM86DP, KCNG3, OR5T2, DIAPH2, SMAD3, WDR17, NAA25, CCDC77, BAHD1, LY86-AS1, NBPF22P, NTRK3, CSMD2, ETV3, ZNF16, LOC100131510, HSPA14, NRN1,
NBL1, CDK17, MGAT3, ATF7IP2, SLIT1, RASGEF1A, ACVR2A, TBC1D1, ZBTB43, FRRS1L, ZC3H3, P4HTM, DTX3, PYY, KAT6B, PCNX2, RYR2, PCDHB8, ACKR2, CARM1, SLC29A4P1, CACNA1I, MIR4435-2HG, SMN2, ANKDD1A,
ALMS1P1, PGBD5, TRIM44, DIXDC1, CORO6, CNKSR2, THBS3, PCDHB6, CX3CL1, SF3B3, FLCN, PCDHB11, ZC3H8, NCK2, KBTBD12, ANKRD20A12P, JPH4, CLCN4, RASA2, JADE3, MICB, SHCBP1, ANKRD20A9P, KCNA4, CHST1,
NOVA2, KRTAP19-1, TTC16, ARID4A, CHFR, LOC100128979, PABPC1L, SPC25, PCDHB17P, CACNA2D1, ADGRA2, PLAC8L1, MIS18BP1, RNF185, TIGD1, CCDC47, DUSP9, PIP5K1A, SPHKAP, TBC1D10B, KRTAP17-1, KAZALD1, SBF1P1, LOC100132261, SSRP1,
DSTYK, RAD9A, TMEM170B, CDRT15P3, CAMK2B, PCDHGA1, LUC7L, CHST12, UBE2D1, RRH, TBC1D32, CCPG1, PIK3CB, OR7E91P, OGT, NAT10, SAMTOR, ABHD17C, CDHR3, LARS1, NCOR2, MYH9, NRG3, ANKRD11, PRB2,
PCDHB14, BRD4, CPEB4, LRRC4B, ZNF417, SLC44A5, CCDC85A, INPP5E, TSHZ2, ACAP2, TTC39C, TRIM33, CACNA2D4, LRTM2, CCDC138, FGD1, SIPA1L3, CCDC28A, PNPLA7, THNSL1, HDGFL2, MNT, ZNF141, MPHOSPH8, NIFK,
WDHD1, ZNG1E, TNR, LRRC74BNL, RMDN2, HLCS, DLG3, RNF217, KCNT2, ANGEL2, NPTXR, TANC2, CYFIP2, FZR1, MATR3, NELL2, TUBA8, GHRLOS, MEX3B, ACVR1, NEK10, NFE2L3, DDI2, CD99P1, CACNA1C,
ZNF445, RPA4, SPIDR, ZC3H12B, PTER, TET3, CLASP1, TCERG1, KIF23, HECTD2, TMEM200A, CSNK1G1, KLRA1P, MPP2, AOC2, NPTX1, ANKRD30BL, RRP9, GREB1, CPT1C, NOP58, ALG12, MINK1, GRM7, CDK9,
KDM5B, RIPOR1, ASCC3, DUSP11, PAQR3, PPP1R9A, PDYN, L3MBTL1, BMERB1, THOC1, DAGLA, SMG1P2, ALDH3A2, LANCL2, MYCNOS, ATP6V1H, C7orf57, DNAL4, ZNF343, HRK, ARHGAP44, PARD3, ZC3H14, PLPPR4, KRT71,
ANKRD33B, TMEM121B, FKBP5, ZNF69, EIF2B3, SPATC1L, DERL1, STRADA, LOC254028, IPO7, SOBP, C16orf90, EHBP1, ITGA8, SYNGAP1, PCDH1, CEP295, LRRC75A, FAM117B, ZNF837, PTGFR, AGFG2, GRIA1, TTLL13, MYO5B,
FAM114A1, CSRNP3, MRPL42P5, ERLIN1, CSMD3, ELOA3P, CAMP, CAPN10, RBM48, TBC1D8B, PPP1R13B, MAP3K4, EVPL, BHLHE22, TPD52, GPC4, GABRG2, CD24, KPNA3, ZMYM2, RNASEH1, ZNF264, USP32P1, VPS26B, TDRD9,
JAZF1, SMG1P5, SREK1IP1, NEDD4L, LTBP4, FAM153B, RASA1, BIN3, ASH1L, GEMIN8P4, TOGARAM1, RBM15B, NPIPA3, OTOF, ERO1B, NBPF7P, PCDHGB2, RIF1, ANKRD36BP1, DDX6, ZNF254, TAF1C, ZNF530, LRRC27, CCDC144A,
MBD1, WFDC8, CRYGA, ATP2B3, PCDH8, INSYN2B, FLJ40288, PPP3CA, ANKS1B, CALU, PPY2P, ATP8A1, PROSER3, TYW2, KDM2A, CCDC34, CRYBG1, ADRA1B, CPLX2, AHRR, PPP1R10, UPF2, PSMA3-AS1, MATN4, TBCK,
NPTN, SH3YL1, MLLT3, TCP10L3, ZNF764, ORMDL3, SPECC1, KCNJ6, FOXJ3, CAMKK1, CEACAM19, ZNF534, LRRTM2, FOXH1, ZNF429, YLPM1, ZNF485, METTL15, PCDHGB1, PDE8B, SMCO3, DDX10, CD1B, ADAM20, TAS2R19,
PRR7, SGIP1, CCDC159, ACTR3BP2, B3GAT1-DT, ZDHHC18, NUCKS1, AGO1, NOP56P2, LOC729409, LOC729603, PIANP, CEACAM7, CADPS, ERF, HTR4, SNED1, SNX32, PCDHB2, OR10H1, SLIT3, PIWIL2, TPM1, BEX4, STK35,
FOSL1, MYO5BP2, ST6GALNAC5, PRR22, RYBP, PHAF1, OVGP1, LCK, SLC35F2, MIR137HG, ZBTB9, TMEM43, NLGN4Y, FILIP1, GTPBP1, ZNRF1, ANKRD42, C19orf44, KCTD4, MRC1, N4BP1, LRRC66, PELI1, INE1, DRP2,
IFT140, S100P, H2AC1, MYLK3, LRFN5, NLGN3, DNMT3A, TDG, MAP10, POMT1, ATP8B1, ZNF615, FAM76A, PAK4, OR4D10, FKBP1A, ZNF35, ZNF7, B4GALNT1, NME5, EIF4A1, CYP2B6, PHF14, CNIH3, CELSR2,
MED26, SUSD4, LOC284926, CHERP, LOC145837, LRRFIP1, BMS1P4, PTK2, CEP112, NIN, TKFC, LOC155060, DYRK3, DDO, TEF, ADD2, LOC100289058, SYNE1, SLC35F5, INHBA, PPL, DEFB4A, KCNB2, SEPTIN3, R3HDM4,
RBBP5, MGC2889, FHL1, DBF4, NR3C2, PDIA5, BCL9, SYT17, EPHA6, OR2C1, STXBP6, NPIPA5, SYT7, LASP1, TLE3, TRRAP, TTC14, MAPK8IP3, NPTX2, MIR9-3HG, ZNF18, UBE2W, UBE4B, ATP9A, INPP4B,
SLC25A23, LOC100190986, DYRK1B, ZNF107, ARL17B, NRP2, NPEPL1, FAM117A, NBPF3, LSM12, PBX2, STX6, KDELR3, RABL2B, PACRGL, NTN3, NEXMIF, YY1AP1, HAUS2, ANKRD30BP2, C6orf118, FBXL8, RELCH, LRRN2, ATG16L1,
SMARCA1, ZNF609, LEPR, C1QBP, P3H1, FAM238B, ARFGAP2, ZFYVE27, GRIK5, PCDHB4, IPO5, RFPL3S, NUS1, RIOK1, PTPRO, ADAT2, SERTAD2, CCND3, FIGN, OR2V2, LAMB1, LOC649330, MEX3C, DOCK10, BICD2,
PPM1E, ARID3B, SIN3B, DCLK3, TRIM71, RAP2B, NUFIP1, CDC42EP3, BABAM2, BRWD1, NOP56, NCOA2, ZNF37A, ZNF268, RBM33, IL17RA, PREPL, SMARCAD1, LRP12, UBN1, POU5F1, MMP17, ABCC1, FAM161A, TLE1,
UBE2E2, FBRS, TMEM131, GMDS, NEURL1B, GP1BB, THRAP3, LY6E, HSFY1, ZNF317, UBE2O, KDM1B, GLYR1, GPR15LG, TRIM25, ZNF180, DMD, SREBF2, MARCHF4, ANKRD20A11P, SMG1P7, MAST3, CCDC149, PAQR7, ENO4,
LY96, INSYN1, MDN1, JUN, KSR2, PUM1, MRGBP, UBP1, THRA, CNTNAP1, CIBAR1, KIAA0930, UBXN10, CEP68, C1QL3, MAPRE3, LINC01590, DMXL2, ZNF440, WASF1, ZNF607, ANK3, EXOC6, ACTR3, ZSWIM8,
PABIR2, MED13, ZSCAN18, ANKRD26, SEC14L2, SIDT2, NOTCH2NLA, PIK3R5, NRP1, GPR119, CFAP69, NOL10, RABL2A, WIPF3, PANK1, HYDIN, GOLGA8EP, VPS37C, MTA3, GALK2, DLEU7, TBC1D22A, SAXO2, KRTAP11-1, TTC3,
STK36, DNAH6, DCAF5, SH3RF3, USF3, NCBP2, NAA15, ARPC2, EDIL3, SHISA6, NTN5, LTV1, MDH1B, LRRC55, HCFC2, DACH2, ZNF577, EPHB2, ARHGEF9, ZNF574, MAB21L3, DPP6, WDR19, TMEM234, LOC441666,
TMEM74, NPY2R, AGAP2, KRTAP4-8, QTMAN, NELFA, EXOSC2, EPHA5-AS1, GPR32, ITGA9, TNIK, FMNL3, ADAM8, LARGE1, ZNF726, CLRN2, LHFPL4, EHD1, ZNF548, ANKRD45, TRMT1, ODF2L, PKD1P1, DPY19L2P4, PTCH2,
FFAR2, ZNF91, ZFP69B, LMO7, OR4C15, ACTR3B, DCAF16, OR1F1, BCAS4, CELF4, PTPN1, LENG8, OTOP2, EPN2, TYW1, GPALPP1, CEBPB, CEP89, CFAP44, MFHAS1, NAPG, PMS2P3, GCNA, PLAU, FAM153A,
SORT1, ALMS1, CDKN2A-AS1, NRXN1, KCTD16, PPP1R1A, ZNF333, ZNF680, CC2D2A, ZMYM4, PLEKHG6, TAF9B, RNPEP, CTAGE1, RHPN1, SDC1, GRIPAP1, ZNF460, PPAT, GRIN2B, NHLRC1, INSYN2A, RBP2, LHFPL7, NLGN1,
ZMAT2, GRIN1, POM121B, LRP11, ZNF135, PCDHGA4, BBS5, CSF2RB, C8orf34, PUM3, EHD3, AGO4, PRKCG, AHCTF1, PBX1, TXLNB, HDAC1, COL25A1, DNAH9, PGM2, SLC35F3, TAS2R13, GALNT18, TAS2R10, KLHL25,
TAS2R30, KDM5C, PCDHB16, KRTAP21-2, ZMYND11, RASGRP1, DNAJC16, TNPO1, NALF1, CNRIP1, GLYCTK, SLC17A7, SAFB, PTPN13, SLC9A6, TEKT5, FOXK2, UGGT2, NCKAP1, RPN2, AHDC1, WDR1, EGR3, B3GALT1, RASA3,
SLC7A6, ILDR2, ZFHX2, ATXN7L1, HNRNPLL, MGC24103, DGCR2, EWSR1, LOC392145, L3MBTL3, LOC646938, TFDP1, PRKACB, TGFA, ADAM22, URB1, SUB1, MRE11, TMEM232, MIEF2, ANAPC1, ZNF580, UBALD1, KCNC4, UBAP2L,
RGPD4, TRIM69, RSPH10B, FRMD4A, TMC5, DGKI, GABRA5, PLEKHG5, MIS18A, PATE2, KRTAP4-4, KCNK2, ARSB, BBS12, SNX13, SLITRK2, UTP23, PCNX3, CSNK2A1, CHMP1A, GPD2, SLC35E1, SPATA33, CYB5D1, WFDC21P,
NEK6, PKIG, MED8, CORO1C, SDCBP, RFC5, LINC00324, PANK2, ZNF66, CELF1, SPMIP2, MAPK1, PRDM8, ZNF224, PCDHGC5, LRRC10B, SACK1E, LOC100289290, PIK3CA, PAK1IP1, ZNF285, ZNF75A, ALKBH8, PCM1, THSD7B,
PLAC8, CACNG8, ZNF658, C2orf80, ARL6, RTN4RL2, DHX37, ULK4, GOPC, SMIM1, DNAH12, PCDHGA3, ANKRD13B, HIC2, PIAS1, LOC642929, DHX57, ATP2C2, RPGRIP1L, RPS6KC1, TTC21A, RAB9B, C1orf52, SNTG1, CYTH3,
DIS3L2, B3GNT4, DCTN5, CAVIN4, PCSK5, TTTY14, RAB36, FAM13B, MCTS1, FJX1, DIP2C, ZNF519, CHMP3, WASL, SLFN11, ZNF436, RXFP3, PLA2G15, CNIH2, SAYSD1, FGFR1OP2, P2RX5, AMDHD2, SYN1, JDP2,
C8orf44, DCC, PBX4, OR5C1, TRIM35, KLHL33, FKTN, WDR53, TCERG1L, TTTY4B, ZNF595, HCG18, LRRIQ1, ASTN1, YIPF2, DGKB, DLG4, FLACC1, HSPBAP1, KCNK6, LOC100287497, PGK2, TCTN1, BICDL1, EFCC1,
LTO1, DDX49, CWF19L1, ZKSCAN4, ZNRF4, KRTAP4-2, CRPPA, TCF7, PSMG1, NOL9, PRKD1, RAB2A, CHST15, ADAMTS14, ZNF322P1, VPREB1, NOCT, GARIN1A, IFT20, MAMLD1, LYPD6B, ZNF280A, DKFZP434F142, PFN2, CIP2A,
STEAP3, NPHP1, PARP8, TRPC5, FLJ12825, ADCY9, ZNF704, POLR1G, LINC00602, TCTN2, PAX8-AS1, ARHGEF3, TMEM231, VPS36, SIAH1, LGI1, PTPN14, SSUH2, CNKSR1, LATS1, AFF3, PPFIBP1, DNAAF11, DUSP7, THADA,
COL26A1, NONO, NFIB, TSPAN16, PNMA8A, CAMSAP2, SEH1L, KLHL36, DNAJC5G, FAM174B, LCE3A, ABI1, FAAH, NBPF8, DOCK4, ZNF17, RRP1, LARGE2, PKP2, ZSCAN30, ZNF189, ARMC2, JAKMIP1, CDH3, NUMB,
PNMA2, DMRTC1, ZNF239, BAAT, ZNF461, SCGB2B2, GNAQ, CD5, PRR11, DPM1, TBC1D24, TRIM9, ALPK1, ZNF84, PTPRJ, IFNGR2, URGCP, SLC8A2, CCDC181, SRSF5, CTRB2, SPDYE2, ZNF37BP, CRMP1, NCLN,
C11orf21, ZNF326, ZBTB25, LINC01128, COL19A1, CEP162, SEMA6B, ZNF23, NAGPA, RNPS1, CEACAM22P, MAP4K3, APBA1, AANAT, ANKRD49, MTHFD1, TM9SF4, ERC2, FBXO38, CIMIP5, DBF4B, YWHAB, PTPRS, SLC7A14, TSC22D1,
SOFU1, PRSS42P, TMEM70, SPATA31G1, BRAF, SLC24A3, IKZF4, AFF4, INPP4A, NKX2-6, CMIP, HNRNPL, STXBP1, FAM241A, TMEM108, LPAR3, CRLS1, ZNF492, TCL1A, KLK2, BASP1, DEFB135, FOXO1, IGFBP3, PABPC5,
DDIT4L, AMELY, JAKMIP2, SSC4D, XPO7, TRAF7, TTC8, PIERCE1, RUFY1, PTPN23, MOB1B, TRIO, CCNT2, CHGB, MCCD1, YWHAE, ZDHHC19, PRKCA, MSL1, DDX5, KCTD13, TSBP1, SLC25A45, TMEM105, RUNDC1,
SREK1, SNORD81, SLC36A2, SAMD13, ZNF733P, GPBAR1, NBN, ZNF235, FFAR1, FGF13, HUNK, LETM1, FCN3, ZNF730, ZNF106, ZNF829, RCC2, FSCB, RASGRF2, FGFR4, RTP5, WDR26, LOC643630, NBPF10, HNF1B,
ANKRD36BP2, PABPN1, TLK2, SLC39A14, FAM95B1, TMOD4, ZNF780B, TMEM8B, FLJ11292, FBXO25, DNAJB12, MOGAT3, B3GAT1, GJB5, MMD, UBE2I, CYB561D1, NCAM1-AS1, KIF22, FUT6, CNTN1, SH3BP5L, GPR155, AFF1, HPCA,
AP1AR, ZFAND5, ZNF626, SMPD3, PPP1R12B, ITIH3, LOC100288929, TLL1, SEMA4B, PNO1, ZNF675, BCL10, PEX13, LZTS3, GPHN, LINC00319, CFL1, LOC389834, ESRP2, ZNF92, TMEM177, VTI1A, DNAAF5, FOSL2, CIMIP2C,
SLC6A6, OR6N1, WDR35, CD3E, ZNF81, HPCAL4, CHCHD6, MAP3K7, RICTOR, RAB12, MKNK1, USP6, USP36, FNDC3B, JAKMIP3, ZNF746, TMEM53, NACAD, TOP1P1, CFAP92, TBX10, SEPHS1P1, TAS2R45, TRAF3IP2-AS1, RNPS1P1,
HBS1L, KDM7A-DT, COPZ1, NHSL1, DKK3, DHX33, ZNF473CR, KRTAP19-4, ZNF324, ZNF354B, ANKRD13C, PIK3R2, TBX19, CCDC157, XRCC5, LTB4R, KRTAP22-1, GRK3, CAPZB, UST, COL11A1, TEX101, GPR173, ZCCHC17, PLG,
PARM1, ZNF649, VHL, SLC1A1, LOC401777, MAML2, FBXO11, SPATA6L, RNPC3, SSBP4, EXOSC6, KDM5A, ITPKC, SBSPON, KRTAP4-3, TRAIP, TNKS2, IGSF23, FAM151B, IL38, CCDC169, ADAMTS19, PMS2P4, TTYH3, ICAM5,
EBF4, ACTRT1, GRB2, ZNF432, IL36B, SLC39A5, CCDC13, DLK2, FAM27E5, DUSP18, TMEM169, BTAF1, FAM204A, GNAL, GPR27, ANKMY2, NYAP2

Gene list: dentate gyrus, right
